Organism: Homo sapiens
Source: Enrichr library Jensen DISEASES
Set type: genes associated with a disease
Resource: http://diseases.jensenlab.org/

Genes (11):
- DYNLT3 (dynein light chain Tctex-type 3)
- OTC (ornithine transcarbamylase)
- UPB1 (beta-ureidopropionase 1)
- CPS1 (carbamoyl-phosphate synthase 1)
- TSPAN7 (tetraspanin 7)
- ACADM (acyl-CoA dehydrogenase medium chain)
- SLC25A15 (solute carrier family 25 member 15)
- RPGR (retinitis pigmentosa GTPase regulator)
- ASL (argininosuccinate lyase)
- MMD (monocyte to macrophage differentiation associated)
- SYTL5 (synaptotagmin like 5)

Gene set: Ornithine carbamoyltransferase deficiency
